# SPI1 (Spi-1 proto-oncogene)

Organism: Homo sapiens
Source: ChEA3 tissue library, prostate
Content: genes co-expressed with the factor in samples of this tissue

Co-expressed genes (300):
SLC15A3, FERMT3, CHRDL2, SAXO4, RASGRP2, CD5, PTPN5, NRXN2, CH25H, WDFY4, CPXM2, FOLR2, TSPAN32, LRRC18, NAALADL1, POU5F1P5, ARHGAP9, RASSF4, CD248, MS4A14, TMEM273, TRIM34, RP11-91P24.1, SLCO2B1, AC108448.2,
NDUFA3P2, IFFO1, MPEG1, YPEL4, ATG16L2, KCNIP2, BTBD18, C3AR1, PYROXD2, PALD1, OR51B8P, RP11-317F20.2, OR10V3P, DDX10P1, RBM17P4, MS4A18, EBF3, LDHAL6A, SMTNL1, SELP, RP11-494K3.2, ATP6V1G1P4, PHACTR2P1, PPIAP30, SPA17P1,
NUTF2P5, BANF1P3, PRELID1P3, RP11-167N4.4, YY1P1, AP002381.2, PHB1P9, RP11-420K10.1, TSPAN18, RP11-34E5.4, CTB-1144G6.5, RP11-399K21.5, RP11-613F22.6, RPS29P20, OR52M1, RP1-308E4.1, RP11-484D2.3, CYCSP34, EIF4A1P11, CIMAP1A, SDCBPP1, RP11-730A19.9, UCP3, RP11-351O1.3, PYGM,
MS4A6A, RP11-697H9.5, PPP1R36, RP4-640E24.1, TMEM176B, AP000857.2, OR51H2P, EIF4A1P8, NEBL, EXOC3L4, KRT8P49, KCNK7, MAP6, RPL23AP22, NUTM2HP, RARRES2, OR51F5P, AC024067.1, RAB3IL1, HLA-DRB1, LSP1, OR11L1, OR51F2, SORCS1, MROH9,
SKAP1, AL356053.1, RP11-691F15.1, APBB1IP, IL16, RP11-472I20.6, ABI3, OR51C4P, VENTX, OR51N1P, RP11-574K11.27, ADAMTS8, RP11-568G11.5, PPP1R1AP1, HNRNPA1P76, OR51T1, CD6, CTD-2384B9.1, YPEL5P2, OR51R1P, CYCSP28, MARCKSL1P1, GLT1D1, MS4A4A, EIF4A2P2,
ELOBP4, OR51H1, CTD-2381F24.1, RPL12P31, NPM1P30, OR51B2, RPL39P26, RP11-208P4.1, LHPP, TNNI2, IL18BP, OR51G1, RP11-549L6.2, WSCD2, PIWIL4, CACYBPP1, RP11-397P13.7, KATNBL1P2, MTCO2P12, RP11-91P24.3, IGKV1OR10-1, LRRC32, OR51L1, RP11-241I20.1, MMP26,
PNLIPP1, ZNF438, HNRNPRP1, OR2T35, MS4A6E, NSMCE4A, AC018463.4, RP11-137L10.5, RP11-255B23.1, RP11-205A8.3, SDHCP2, NBPF2P, RP11-809N8.5, RP11-12J10.3, ANKRD30BP3, TSHB, OR51A7, TBPL2, BATF2, COX6CP15, GLRX3P2, OR51I1, OR51J1, GLI1, RP4-635A23.3,
SPOCK2, OR7M1P, MYOZ1, RP11-432I13.6, AKR1B1P1, BTBD16, LRRC27, RP11-631M21.7, NRBF2P5, GPR52, DCHS1, LDHAL6FP, SHLD2P2, EFEMP2, HHEX, RP11-295P9.2, RPL5P30, OR51A8P, OR52J1P, RP11-302K17.3, GDPD5, RP11-677N16.1, CUBNP3, PAMR1, NLRP6,
MTCO2P23, HDAC1P1, SCT, PKD2L1, RP11-438N5.4, RP11-301M17.2, RP11-183E9.2, FXYD6, TMEM132C, RAB42P1, OR52R1, OR14K1, RP1-102G20.2, RP11-517P14.7, MTATP8P1, AQP11, OR7E128P, RP11-504G3.4, OR52I1, CTD-2325K12.1, TYROBP, CALHM2, CHRNA10, ZP1, RP11-293G6__B.8,
OSTCP5, DPEP2, CRB2, IGSF22, SSX13P, FCHSD2, OR2X1P, RP11-541M12.3, A2M, RP11-452K12.6, CTD-3236F5.1, RNFT1P2, SEC31B, OR51A10P, OR51A4, SLAMF7, HSPA7, PTPRCAP, CD81, CCDC3, PLAAT5, TNNT3, RP11-882I15.1, OR5P4P, GAL3ST3,
RPL35AP23, ACER1, SH2D3C, RP11-349G13.1, RP11-380G5.3, OR51P1P, FMO6P, CCDC178, RP11-119F7.3, NODAL, SELPLG, CROCCP5, SNRPGP5, OR51A3P, ZNF101P2, TGFB1I1, CLDN19, OR51A6P, RP11-167P22.4, RP11-671E7.1, CD3E, OR5P2, GVINP1, GGTA1P, UBQLN3,
RP11-585F1.8, OR52W1, OLFML1, SF3A3P1, RP11-474D14.2, RP11-397P13.6, IRAG1, MS4A7, HNRNPA3P9, AKR1C6P, ENTPD1, OR6L2P, RP11-211A18.2, ITGAL, GLYATL1B, NDUFA8P1, IGLV8-61, NLRP3, SLC26A10P, CSF1R, APOBEC4, MAP1LC3C, RP11-809N8.6, RP11-707G14.8, OR5P1P
